Structure: pronephric duct (part 1 of 3)
Species: Danio rerio
Database: Alliance of Genome Resources curated wild-type expression
Description: Duct of the embryonic kidney, present bilaterally ventral to the somites and leading to the cloacal chamber. Wingert et al. have suggested that the pronephric duct as described traditionally may consist of subregions which are analogous to portions of the tubule segment of mammalian and other fish nephrons.
Identifier: ZFA:0000150
Synonyms: pronephric ducts
Parent terms: is a anatomical entity; is a duct; part of pronephros
Child terms with annotated genes: pronephric duct opening (24); pronephric proximal convoluted tubule (41); pronephric proximal straight tubule (44); pronephric distal early tubule (30); posterior pronephric duct (18); pronephric distal late tubule (31)
Aspect: zebrafish anatomy

Genes expressed here (773):
- abat: (Pharyngula:Prim-5, RNA in situ); (Pharyngula:High-pec, RNA in situ); 5 more
- abca1a: (Segmentation:14-19 somites, RNA in situ)
- abca5: (Segmentation:20-25 somites, RNA in situ); (Pharyngula:Prim-15, RNA in situ); 4 more
- abcc6a: (Pharyngula:Prim-5, RNA in situ) PMID:33383974
- abcd4: (Pharyngula:Prim-5, RT-PCR) PMID:31113616
- acadvl: (Pharyngula:Prim-25, RNA in situ); (Pharyngula:Prim-5, RNA in situ); 3 more
- aco2: (Pharyngula:Prim-15, RNA in situ); (Pharyngula:Prim-5, RNA in situ); 3 more
- acsl1b: (Pharyngula:Prim-5, RNA in situ); (Segmentation:26+ somites, RNA in situ); 5 more
- acsl4b (acyl-CoA synthetase long chain family member 4b): (Pharyngula:Prim-25, RNA in situ); (Segmentation:26+ somites, RNA in situ); 3 more
- actn4 (actinin, alpha 4): (Pharyngula:Prim-5, RNA in situ) PMID:22253474
- acy1: (Larval:Day 5, RNA in situ)
- acy3.2: (Segmentation:14-19 somites, RNA in situ)
- add1: (Segmentation:14-19 somites, RNA in situ); (Pharyngula:Prim-15, RNA in situ); 7 more
- add3a: (Pharyngula:Prim-25, RNA in situ) PMID:20460367
- adgrv1 (adhesion G protein-coupled receptor V1): (Larval:Protruding-mouth, RNA in situ) PMID:15979825
- adh5: (Hatching:Pec-fin, RNA in situ) PMID:12622732
- adka: (Pharyngula:Prim-15, RNA in situ); (Pharyngula:Prim-25, RNA in situ); 3 more
- adob: (Pharyngula:Prim-15, RNA in situ); (Segmentation:20-25 somites, RNA in situ); 3 more
- agbl5: (Hatching:Long-pec, RNA in situ) PMID:24022483; (Segmentation:26+ somites, RNA in situ); 3 more
- agpat3: (Pharyngula:Prim-15, RNA in situ); (Pharyngula:Prim-5, RNA in situ); 3 more
- agrn: (Segmentation:26+ somites, RNA in situ) PMID:17110391
- agtpbp1 (ATP/GTP binding carboxypeptidase 1): (Hatching:Long-pec, RNA in situ) PMID:24022483
- agxt2: (Hatching:Long-pec, RNA in situ); (Pharyngula:Prim-5, RNA in situ); 6 more
- agxta: (Pharyngula:Prim-5, RNA in situ); (Pharyngula:Prim-15, RNA in situ); 3 more
- ahcyl1: (Segmentation:20-25 somites, RNA in situ); (Pharyngula:Prim-5, RNA in situ); 6 more
- ahcyl2b: (Pharyngula:Prim-15, RNA in situ); (Hatching:Long-pec, RNA in situ); 6 more
- ak4: (Pharyngula:Prim-5, RNA in situ); (Segmentation:26+ somites, RNA in situ); 1 more
- ak7b: (Pharyngula:Prim-5, RNA in situ); (Segmentation:26+ somites, RNA in situ); 4 more
- ak8: (Pharyngula:High-pec, RNA in situ); (Pharyngula:Prim-15, RNA in situ); 7 more
- aktip (akt interacting protein): (Segmentation:14-19 somites, RNA in situ)
- alas1: (Larval:Day 5, RNA in situ); (Segmentation:20-25 somites, RNA in situ); 6 more
- alas2: (Segmentation:14-19 somites, RNA in situ)
- aldh1a2: (Pharyngula:High-pec, RNA in situ) PMID:12050134; (Segmentation:20-25 somites, RNA in situ) PMID:21761484; 4 more
- aldh4a1: (Pharyngula:High-pec, RNA in situ); (Hatching:Long-pec, RNA in situ)
- aldh6a1: (Pharyngula:Prim-5, RNA in situ); (Pharyngula:High-pec, RNA in situ); 5 more
- aldob: (Pharyngula:Prim-15, RNA in situ); (Pharyngula:Prim-5, RNA in situ); 3 more
- alox12: (Pharyngula:Prim-5, RNA in situ); (Segmentation:26+ somites, RNA in situ); 1 more
- alox5a: (Pharyngula:Prim-5, RNA in situ) PMID:23072875
- alpl: (Pharyngula:Prim-15, RNA in situ); (Segmentation:20-25 somites, RNA in situ); 3 more
- amt: (Segmentation:26+ somites, RNA in situ); (Pharyngula:Prim-15, RNA in situ); 3 more
- ankrd45: (Segmentation:20-25 somites, RNA in situ); (Pharyngula:High-pec, RNA in situ); 7 more
- anos1b: (Larval:Protruding-mouth, RNA in situ) PMID:10585565
- anxa11b: (Segmentation:26+ somites, RNA in situ); (Segmentation:20-25 somites, RNA in situ); 5 more
- anxa4: (Segmentation:14-19 somites, RNA in situ) PMID:25176043; (Pharyngula:Prim-15, RNA in situ) PMID:25176043; 1 more
- ap1m2: (Pharyngula:Prim-15, RNA in situ) PMID:20652956; (Pharyngula:Prim-5, RNA in situ) PMID:24123392; 1 more
- ap1s1: (Pharyngula:Prim-5, RNA in situ); (Segmentation:20-25 somites, RNA in situ); 1 more
- ap3m1: (Pharyngula:Prim-25, RNA in situ); (Segmentation:26+ somites, RNA in situ); 3 more
- apeh1: (Pharyngula:Prim-25, RNA in situ); (Hatching:Long-pec, RNA in situ); 6 more
- aplp2 (amyloid beta precursor like protein 2): (Pharyngula:Prim-25, RNA in situ) PMID:22275008
- apmap: (Pharyngula:Prim-15, RNA in situ); (Pharyngula:High-pec, RNA in situ); 6 more
- appa: (Pharyngula:Prim-25, RNA in situ) PMID:22275008
- appb: (Pharyngula:Prim-5, RNA in situ) PMID:23850871
- appl1: (Pharyngula:Prim-15, RNA in situ) PMID:18455989; (Pharyngula:Prim-5, immunohistochemistry) PMID:18455989
- arfip2b: (Segmentation:26+ somites, RNA in situ); (Segmentation:14-19 somites, RNA in situ); 6 more
- arhgef11 (Rho guanine nucleotide exchange factor 11): (Pharyngula:Prim-5, RNA in situ) PMID:17267448
- arhgef7b: (Hatching:Long-pec, RNA in situ); (Segmentation:20-25 somites, RNA in situ); 5 more
- arl13b: (Hatching:Long-pec, immunohistochemistry) PMID:21816947; (Larval:Protruding-mouth, immunohistochemistry) PMID:32453716; 3 more
- arl3a: (Segmentation:14-19 somites, RNA in situ)
- arl4ab: (Segmentation:20-25 somites, RNA in situ); (Segmentation:14-19 somites, RNA in situ); 2 more
- arl4ca: (Pharyngula:High-pec, RNA in situ); (Pharyngula:Prim-15, RNA in situ); 6 more
- arrdc1a: (Segmentation:20-25 somites, RNA in situ); (Segmentation:26+ somites, RNA in situ); 1 more
- arrdc2: (Segmentation:26+ somites, RNA in situ); (Segmentation:20-25 somites, RNA in situ); 3 more
- asl: (Pharyngula:Prim-5, RNA in situ); (Segmentation:26+ somites, RNA in situ); 5 more
- atp1a1a.1: (Segmentation:20-25 somites, RNA in situ); (Hatching:Pec-fin, immunohistochemistry) PMID:16943304; 8 more
- atp1a1a.2: (Segmentation:26+ somites, RNA in situ); (Segmentation:20-25 somites, RNA in situ); 8 more
- atp1a1a.3: (Pharyngula:Prim-15, RNA in situ) PMID:12049763
- atp1a1a.4: (Pharyngula:Prim-15, RNA in situ); (Pharyngula:High-pec, RNA in situ); 7 more
- atp1a1a.5 (ATPase Na+/K+ transporting subunit alpha 1a, tandem duplicate 5): (Segmentation:26+ somites, RNA in situ); (Pharyngula:Prim-25, RNA in situ); 6 more
- atp1a2a (ATPase Na+/K+ transporting subunit alpha 2a): (Pharyngula:Prim-5, RNA in situ); (Segmentation:26+ somites, RNA in situ); 1 more
- atp1a3a: (Pharyngula:Prim-5, RNA in situ); (Segmentation:20-25 somites, RNA in situ); 1 more
- atp1a3b: (Segmentation:26+ somites, RNA in situ); (Segmentation:20-25 somites, RNA in situ); 1 more
- atp1b1a: (Segmentation:26+ somites, RNA in situ); (Pharyngula:Prim-15, RNA in situ); 9 more
- atp1b2b (ATPase Na+/K+ transporting subunit beta 2b): (Pharyngula:Prim-25, RNA in situ); (Pharyngula:Prim-15, RNA in situ)
- atp5mc1: (Pharyngula:High-pec, RNA in situ); (Segmentation:26+ somites, RNA in situ); 6 more
- atp5mc3b: (Pharyngula:Prim-5, RNA in situ); (Pharyngula:Prim-15, RNA in situ); 3 more
- atp5pd: (Pharyngula:Prim-15, RNA in situ); (Pharyngula:Prim-25, RNA in situ)
- atp6v0d1: (Segmentation:14-19 somites, RNA in situ)
- baiap2l1a: (Hatching:Long-pec, RNA in situ); (Segmentation:26+ somites, RNA in situ); 5 more
- bcam: (Pharyngula:Prim-25, RNA in situ); (Pharyngula:Prim-5, RNA in situ); 3 more
- bckdk: (Segmentation:20-25 somites, RNA in situ); (Pharyngula:Prim-5, RNA in situ); 1 more
- bcl2a: (Pharyngula:Prim-5, RNA in situ) PMID:22537491; (Pharyngula:Prim-15, RNA in situ) PMID:22537491
- bhlhe40: (Pharyngula:Prim-25, RNA in situ) PMID:16678499; (Pharyngula:Prim-15, RNA in situ) PMID:16678499; 1 more
- bhlhe41 (basic helix-loop-helix family, member e41): (Segmentation:26+ somites, RNA in situ) PMID:19578937; (Pharyngula:Prim-15, RNA in situ) PMID:19578937; 1 more
- bicc1a: (Segmentation:14-19 somites, RNA in situ) PMID:20412683
- birc5b: (Segmentation:20-25 somites, RNA in situ) PMID:19323830
- bkgd (beta-keto-L-gulonate decarboxylase): (Segmentation:26+ somites, RNA in situ); (Segmentation:20-25 somites, RNA in situ); 2 more
- bmp4: (Pharyngula:Prim-5, RNA in situ) PMID:27747403; (Segmentation:20-25 somites, RNA in situ) PMID:27747403
- bmp7b: (Pharyngula:Prim-5, RNA in situ) PMID:18602348
- bmpr2a (bone morphogenetic protein receptor type 2a): (Pharyngula:Prim-25, RNA in situ) PMID:18222420; (Pharyngula:Prim-5, RNA in situ) PMID:18222420
- bnc1: (Hatching:Long-pec, RNA in situ) PMID:19956727
- bnc2: (Larval:Day 4, immunohistochemistry) PMID:31051115; (Pharyngula:Prim-15, RNA in situ) PMID:31051115
- bnip3lb: (Pharyngula:Prim-5, RNA in situ) PMID:21792176
- brd2a: (Hatching:Pec-fin, RNA in situ) PMID:18402692; (Pharyngula:High-pec, RNA in situ) PMID:18402692
- bsnd: (Segmentation:20-25 somites, RNA in situ); (Pharyngula:Prim-5, RNA in situ) PMID:21262879; 5 more
- btg1: (Segmentation:20-25 somites, RNA in situ); (Pharyngula:Prim-5, RNA in situ); 1 more
- ca16b: (Segmentation:20-25 somites, RNA in situ); (Pharyngula:Prim-5, RNA in situ)
- ca2: (Larval:Protruding-mouth, RNA in situ) PMID:17375188; (Hatching:Long-pec, RNA in situ) PMID:29738878; 14 more
- ca4b: (Hatching:Long-pec, RNA in situ) PMID:23565095
- ca4c: (Hatching:Long-pec, RNA in situ) PMID:23565095
- ca9: (Segmentation:20-25 somites, RNA in situ); (Pharyngula:Prim-25, RNA in situ); 6 more
- cadps2: (Pharyngula:Prim-5, RNA in situ); (Segmentation:20-25 somites, RNA in situ); 5 more
- calm2a: (Segmentation:26+ somites, RNA in situ); (Hatching:Long-pec, RNA in situ); 3 more
- calm2b: (Pharyngula:Prim-15, RNA in situ); (Pharyngula:Prim-25, RNA in situ)
- caln1: (Larval:Day 4, RNA in situ) PMID:23341937
- camk2g1: (Hatching:Long-pec, RNA in situ) PMID:21752935; (Larval:Protruding-mouth, RNA in situ) PMID:21752935
- capns1a: (Pharyngula:Prim-15, RNA in situ); (Pharyngula:Prim-25, RNA in situ)
- capsla: (Segmentation:14-19 somites, RNA in situ); (Segmentation:26+ somites, RNA in situ); 6 more
- capslb: (Segmentation:20-25 somites, RNA in situ); (Pharyngula:Prim-5, RNA in situ); 6 more
- carmil2: (Pharyngula:Prim-15, RNA in situ) PMID:26426389; (Pharyngula:Prim-5, RNA in situ) PMID:26426389
- catip: (Pharyngula:Prim-5, RNA in situ) PMID:24475127
- cav1: (Larval:Protruding-mouth, RNA in situ) PMID:17550965
- cc2d1a: (Pharyngula:Prim-5, RNA in situ) PMID:33196317
- cc2d2a: (Hatching:Long-pec, immunohistochemistry) PMID:21816947
- ccdc191: (Segmentation:26+ somites, RNA in situ); (Pharyngula:Prim-25, RNA in situ); 5 more
- ccdc40: (Pharyngula:Prim-5, RNA in situ); (Segmentation:26+ somites, RNA in situ); 2 more
- ccdc85cb: (Pharyngula:Prim-5, RNA in situ); (Pharyngula:Prim-25, RNA in situ); 4 more
- ccng2: (Segmentation:26+ somites, RNA in situ); (Pharyngula:Prim-5, RNA in situ); 1 more
- cd151l: (Segmentation:20-25 somites, RNA in situ); (Pharyngula:Prim-5, RNA in situ); 2 more
- cd276 (CD276 molecule): (Segmentation:14-19 somites, RNA in situ); (Pharyngula:Prim-5, RNA in situ); 2 more
- cd63: (Segmentation:20-25 somites, RNA in situ); (Pharyngula:Prim-25, RNA in situ); 3 more
- cd9b: (Segmentation:20-25 somites, RNA in situ); (Pharyngula:Prim-25, RNA in situ); 4 more
- cdc14aa: (Segmentation:26+ somites, RNA in situ); (Segmentation:14-19 somites, RNA in situ); 2 more
- cdh1: (Segmentation:26+ somites, RNA in situ); (Segmentation:20-25 somites, RNA in situ); 1 more
- cdh17: (Pharyngula:Prim-25, RNA in situ); (Pharyngula:Prim-25, RNA in situ) PMID:25758220; 36 more
- cdh6: (Pharyngula:Prim-15, RNA in situ) PMID:17294363; (Segmentation:14-19 somites, RNA in situ) PMID:16258934; 2 more
- cdkl1: (Pharyngula:Prim-5, RNA in situ) PMID:21747697; (Pharyngula:Prim-25, RNA in situ) PMID:21747697
- cdt1: (Segmentation:14-19 somites, RNA in situ) PMID:19307597
- cebpa: (Pharyngula:Prim-25, RNA in situ); (Segmentation:26+ somites, RNA in situ); 5 more
- celsr1a: (Pharyngula:Prim-5, RNA in situ) PMID:35213071; (Pharyngula:Prim-15, RNA in situ) PMID:35213071; 1 more
- cep41: (Segmentation:20-25 somites, RNA in situ) PMID:22246503; (Larval:Protruding-mouth, RNA in situ) PMID:22246503; 2 more
- cep70: (Pharyngula:Prim-5, immunohistochemistry) PMID:19254375
- cep83: (Pharyngula:Prim-5, RNA in situ) PMID:23530209
- cers2a: (Pharyngula:Prim-5, RNA in situ) PMID:23203913; (Hatching:Long-pec, RNA in situ) PMID:23203913; 1 more
- cers2b: (Hatching:Long-pec, RNA in situ) PMID:23203913
- cers3b: (Pharyngula:Prim-5, RNA in situ) PMID:23203913; (Segmentation:14-19 somites, RNA in situ) PMID:23203913
- cetn4: (Segmentation:20-25 somites, RNA in situ); (Segmentation:20-25 somites, RNA in situ) PMID:19011630; 8 more
- cfap161: (Pharyngula:Prim-5, RNA in situ); (Hatching:Long-pec, RNA in situ) PMID:24094744; 5 more
- cfap20: (Segmentation:14-19 somites, RNA in situ); (Segmentation:26+ somites, RNA in situ); 2 more
- cfap298: (Hatching:Long-pec, RNA in situ) PMID:24094744; (Segmentation:26+ somites, RNA in situ); 4 more
- cfap46: (Pharyngula:Prim-5, RNA in situ) PMID:29843777
- cfap52: (Pharyngula:Prim-5, RNA in situ) PMID:17394468
- cfap53: (Segmentation:14-19 somites, RNA in situ) PMID:25504577
- cfap74: (Pharyngula:Prim-5, RNA in situ) PMID:36459505
- cfd: (Pharyngula:Prim-15, RNA in situ); (Hatching:Long-pec, RNA in situ); 5 more
- cfl1: (Larval:Day 4, RNA in situ) PMID:21203473; (Pharyngula:Prim-15, RNA in situ) PMID:21203473; 5 more
- cftr (CF transmembrane conductance regulator): (Segmentation:10-13 somites, RNA in situ) PMID:26432887
- cgnb (cingulin b): (Segmentation:20-25 somites, RNA in situ); (Pharyngula:Prim-5, RNA in situ); 2 more
- chchd10: (Segmentation:14-19 somites, RNA in situ)
- chp1: (Segmentation:14-19 somites, RNA in situ); (Larval:Day 5, RNA in situ); 5 more
- ciarta: (Segmentation:26+ somites, RNA in situ); (Pharyngula:Prim-5, RNA in situ); 4 more
- cib1: (Pharyngula:Prim-15, RNA in situ); (Pharyngula:Prim-25, RNA in situ); 4 more
- cimap1b: (Segmentation:26+ somites, RNA in situ) PMID:30948642; (Pharyngula:Prim-15, RNA in situ); 9 more
- cisha: (Larval:Protruding-mouth, RNA in situ) PMID:24835394
- ckmt1: (Segmentation:26+ somites, RNA in situ); (Segmentation:20-25 somites, RNA in situ); 3 more
- clcnk: (Hatching:Long-pec, RNA in situ); (Pharyngula:Prim-15, RNA in situ); 11 more
- cldn15a: (Segmentation:26+ somites, RNA in situ); (Segmentation:20-25 somites, RNA in situ); 6 more
- cldn3c: (Segmentation:20-25 somites, RNA in situ); (Pharyngula:Prim-25, RNA in situ); 5 more
- cldn3d: (Segmentation:14-19 somites, RNA in situ)
- cldn7b (claudin 7b): (Hatching:Long-pec, RNA in situ); (Segmentation:20-25 somites, RNA in situ); 5 more
- cldn8.1: (Segmentation:14-19 somites, RNA in situ); (Hatching:Long-pec, RNA in situ) PMID:25460834; 8 more
- cldnb: (Pharyngula:Prim-5, RNA in situ); (Segmentation:26+ somites, RNA in situ); 4 more
- clic5b: (Pharyngula:Prim-15, RNA in situ); (Segmentation:20-25 somites, RNA in situ); 5 more
- clptm1: (Pharyngula:Prim-15, RNA in situ); (Segmentation:14-19 somites, RNA in situ); 4 more
- cluha: (Segmentation:26+ somites, RNA in situ); (Pharyngula:Prim-15, RNA in situ); 4 more
- cnp: (Pharyngula:Prim-5, RNA in situ); (Segmentation:20-25 somites, RNA in situ); 1 more
- cobl: (Hatching:Long-pec, immunohistochemistry) PMID:21129373; (Pharyngula:Prim-5, immunohistochemistry) PMID:21129373; 1 more
- col12a1a: (Larval:Protruding-mouth, immunohistochemistry) PMID:18983916; (Pharyngula:Prim-5, RNA in situ) PMID:18983916; 1 more
- col18a1a: (Segmentation:26+ somites, RNA in situ); (Hatching:Long-pec, RNA in situ) PMID:19895802; 6 more
- col27a1a: (Pharyngula:Prim-5, RNA in situ); (Segmentation:20-25 somites, RNA in situ); 1 more
- col4a6: (Larval:Protruding-mouth, RNA in situ) PMID:41092388
- colec11: (Hatching:Long-pec, RNA in situ) PMID:21258343; (Pharyngula:Prim-5, RNA in situ) PMID:21258343
- cox5aa: (Pharyngula:Prim-5, RNA in situ); (Segmentation:20-25 somites, RNA in situ); 4 more
- cox6b1: (Segmentation:26+ somites, RNA in situ); (Pharyngula:Prim-25, RNA in situ); 5 more
- coxfa4b: (Segmentation:20-25 somites, RNA in situ); (Segmentation:14-19 somites, RNA in situ); 2 more
- csad: (Segmentation:20-25 somites, RNA in situ); (Pharyngula:Prim-25, RNA in situ); 7 more
- csgalnact2: (Larval:Protruding-mouth, RNA in situ) PMID:23703795
- csrp1a: (Pharyngula:Prim-5, RNA in situ); (Pharyngula:Prim-25, RNA in situ); 8 more
- cubn: (Hatching:Long-pec, RNA in situ) PMID:16638803; (Pharyngula:Prim-5, RNA in situ) PMID:16638803; 1 more
- cxadr: (Segmentation:14-19 somites, RNA in situ)
- cxcl12a: (Pharyngula:Prim-15, RNA in situ) PMID:23056483; (Hatching:Long-pec, RNA in situ) PMID:20592249
- cxcr4b: (Segmentation:10-13 somites, RNA in situ) PMID:13679919
- cyb5d1: (Segmentation:14-19 somites, RNA in situ); (Pharyngula:Prim-5, RNA in situ) PMID:33875586
- cyp2p10: (Pharyngula:Prim-15, RNA in situ); (Pharyngula:Prim-5, RNA in situ); 4 more
- cyp3c1: (Segmentation:20-25 somites, RNA in situ); (Pharyngula:Prim-5, RNA in situ); 4 more
- cyribb: (Pharyngula:Prim-5, RNA in situ); (Segmentation:26+ somites, RNA in situ); 4 more
- dab1a: (Pharyngula:Prim-15, RNA in situ) PMID:16520940
- dab2: (Larval:Protruding-mouth, RNA in situ) PMID:16638803; (Larval:Protruding-mouth, RNA in situ) PMID:15520368; 19 more
- dachd: (Segmentation:14-19 somites, RNA in situ)
- dag1: (Pharyngula:Prim-15, immunohistochemistry) PMID:18632251
- dao.2: (Larval:Days 7-13, RNA in situ); (Hatching:Pec-fin, RNA in situ); 5 more
- dapl1b.1: (Hatching:Long-pec, RNA in situ); (Pharyngula:High-pec, RNA in situ); 5 more
- daw1: (Pharyngula:Prim-5, RNA in situ); (Segmentation:14-19 somites, RNA in situ) PMID:20568242; 3 more
- dazap2: (Pharyngula:Prim-5, RNA in situ); (Pharyngula:Prim-25, RNA in situ); 5 more
- degs1: (Segmentation:14-19 somites, RNA in situ); (Pharyngula:Prim-5, RNA in situ); 4 more
- depdc7a: (Segmentation:26+ somites, RNA in situ); (Pharyngula:Prim-5, RNA in situ); 3 more
- dera: (Segmentation:20-25 somites, RNA in situ); (Hatching:Long-pec, RNA in situ); 3 more
- dhrs3a: (Pharyngula:Prim-5, RNA in situ); (Pharyngula:Prim-25, RNA in situ); 3 more
- dhx8: (Pharyngula:Prim-15, RNA in situ) PMID:22411201; (Pharyngula:Prim-5, RNA in situ) PMID:22411201; 3 more
- diabloa: (Segmentation:20-25 somites, RNA in situ); (Segmentation:26+ somites, RNA in situ); 4 more
- dio3a: (Hatching:Long-pec, RNA in situ) PMID:26802880
- dio3b: (Pharyngula:Prim-15, RNA in situ) PMID:25004091; (Pharyngula:Prim-5, RNA in situ) PMID:25004091; 3 more
- dlat: (Pharyngula:Prim-5, RNA in situ) PMID:19007914
- dll4 (delta like canonical Notch ligand 4): (Pharyngula:Prim-15, RNA in situ) PMID:20466977
- dlst: (Segmentation:26+ somites, RNA in situ); (Segmentation:20-25 somites, RNA in situ); 3 more
- dnaaf1: (Pharyngula:Prim-5, RNA in situ) PMID:18178183; (Segmentation:20-25 somites, RNA in situ) PMID:18385425; 1 more
- dnaaf11 (dynein axonemal assembly factor 11): (Segmentation:14-19 somites, immunohistochemistry) PMID:18539122; (Pharyngula:Prim-5, RNA in situ) PMID:18539122; 2 more
- dnaaf2: (Pharyngula:Prim-15, RNA in situ) PMID:29741156
- dnaaf4: (Pharyngula:Prim-15, RNA in situ); (Pharyngula:Prim-25, RNA in situ); 4 more
- dnaaf6 (dynein axonemal assembly factor 6): (Pharyngula:Prim-15, RNA in situ) PMID:29741156
- dnah9: (Pharyngula:Prim-5, RNA in situ); (Segmentation:20-25 somites, RNA in situ) PMID:19011630; 8 more
- dnah9l: (Larval:Protruding-mouth, RT-PCR) PMID:15790966
- dnai4: (Pharyngula:Prim-5, RNA in situ); (Segmentation:20-25 somites, RNA in situ); 3 more
- dnajb13: (Segmentation:26+ somites, RNA in situ); (Segmentation:20-25 somites, RNA in situ); 4 more
- dnase1l1: (Segmentation:20-25 somites, RNA in situ); (Segmentation:14-19 somites, RNA in situ); 2 more
- dnhd1: (Pharyngula:Prim-5, RNA in situ) PMID:36459505
- dnmbp: (Larval:Protruding-mouth, RNA in situ) PMID:26895965
- dnmt3aa: (Hatching:Long-pec, RNA in situ) PMID:24509247; (Larval:Protruding-mouth, RNA in situ) PMID:24509247; 2 more
- dpm1: (Pharyngula:Prim-5, RNA in situ) PMID:27291147
- dpm2: (Pharyngula:Prim-5, RNA in situ) PMID:27291147
- dpm3: (Pharyngula:Prim-5, RNA in situ) PMID:27291147
- dpydb: (Hatching:Long-pec, RNA in situ); (Pharyngula:High-pec, RNA in situ); 5 more
- drc1: (Pharyngula:Prim-15, RNA in situ); (Segmentation:14-19 somites, RNA in situ); 4 more
- drc2: (Hatching:Long-pec, RNA in situ) PMID:24094744
- drc4: (Segmentation:20-25 somites, RNA in situ) PMID:19043402; (Pharyngula:Prim-5, RNA in situ) PMID:19043402
- drc9: (Pharyngula:Prim-25, RNA in situ) PMID:24787902; (Pharyngula:Prim-5, RNA in situ) PMID:24787902
- dre-mir-129-2: (Hatching:Long-pec, RNA in situ) PMID:22684256
- dsc2l: (Segmentation:20-25 somites, RNA in situ); (Segmentation:26+ somites, RNA in situ); 1 more
- dtnbb: (Hatching:Long-pec, RNA in situ) PMID:18042440
- dub: (Pharyngula:Prim-5, RNA in situ) PMID:17013396
- dusp4: (Segmentation:26+ somites, RNA in situ); (Segmentation:14-19 somites, RNA in situ); 2 more
- dync2h1 (dynein cytoplasmic 2 heavy chain 1): (Larval:Protruding-mouth, RNA in situ) PMID:19474410
- dync2i2: (Larval:Protruding-mouth, RNA in situ) PMID:19474410
- dync2li1: (Larval:Protruding-mouth, RNA in situ) PMID:19474410
- dzip1l: (Segmentation:20-25 somites, RNA in situ) PMID:28530676; (Pharyngula:Prim-5, RNA in situ) PMID:28530676
- e2f5: (Pharyngula:Prim-5, RNA in situ) PMID:32196499; (Pharyngula:Prim-5, RNA in situ); 6 more
- echdc2: (Pharyngula:Prim-25, RNA in situ); (Segmentation:14-19 somites, RNA in situ); 4 more
- eea1: (Segmentation:20-25 somites, RNA in situ); (Pharyngula:Prim-5, RNA in situ); 1 more
- eef1a1l1: (Larval:Protruding-mouth, RNA in situ)
- efhc1: (Segmentation:20-25 somites, RNA in situ) PMID:23144623; (Segmentation:20-25 somites, RNA in situ) PMID:19011630; 7 more
- ehd1b: (Pharyngula:High-pec, RNA in situ); (Pharyngula:Prim-5, RNA in situ); 5 more
- eif3jb: (Segmentation:14-19 somites, RNA in situ)
- elapor1 (endosome-lysosome associated apoptosis and autophagy regulator 1): (Pharyngula:Prim-15, RNA in situ); (Segmentation:20-25 somites, RNA in situ); 5 more
- elf3: (Larval:Protruding-mouth, RNA in situ) PMID:36383615; (Larval:Day 4, RNA in situ) PMID:36383615
- elovl1b: (Segmentation:20-25 somites, RNA in situ); (Pharyngula:Prim-5, RNA in situ); 6 more
- elovl5: (Larval:Day 4, RNA in situ) PMID:20138842; (Pharyngula:Prim-15, RNA in situ); 9 more
- emilin1a: (Segmentation:14-19 somites, RNA in situ)
- eml2: (Segmentation:20-25 somites, RNA in situ); (Pharyngula:Prim-25, RNA in situ); 3 more
- emx1 (empty spiracles homeobox 1): (Segmentation:26+ somites, RNA in situ) PMID:21761484; (Segmentation:20-25 somites, RNA in situ) PMID:21761484; 3 more
- emx2: (Segmentation:26+ somites, RNA in situ); (Pharyngula:Prim-25, RNA in situ); 4 more
- enc3: (Pharyngula:Prim-5, RNA in situ) PMID:23201577
- eno3: (Pharyngula:Prim-5, RNA in situ); (Segmentation:26+ somites, RNA in situ); 1 more
- enpep: (Pharyngula:Prim-5, RNA in situ); (Hatching:Long-pec, RNA in situ); 5 more
- enpp6: (Hatching:Long-pec, RNA in situ); (Segmentation:20-25 somites, RNA in situ); 5 more
- epcam: (Pharyngula:Prim-5, RNA in situ) PMID:19609345; (Hatching:Long-pec, RNA in situ) PMID:19609345
- eps8a: (Segmentation:20-25 somites, RNA in situ); (Pharyngula:Prim-15, RNA in situ); 4 more
- eps8l3b: (Pharyngula:Prim-5, RNA in situ) PMID:31188030; (Pharyngula:Prim-5, RNA in situ); 7 more
- esrra: (Pharyngula:Prim-15, RNA in situ); (Segmentation:20-25 somites, RNA in situ); 8 more
- esrrb: (Pharyngula:Prim-25, RNA in situ); (Pharyngula:Prim-5, RNA in situ) PMID:17997606; 6 more
- esrrga: (Pharyngula:Prim-5, RNA in situ) PMID:17997606; (Segmentation:14-19 somites, RNA in situ) PMID:17997606; 1 more
- etnk1: (Pharyngula:Prim-15, RNA in situ); (Segmentation:20-25 somites, RNA in situ); 4 more
- etv5a (ETS variant transcription factor 5a): (Pharyngula:Prim-5, RNA in situ); (Pharyngula:Prim-5, RNA in situ) PMID:24101720; 10 more
- etv6 (ETS variant transcription factor 6): (Hatching:Long-pec, RNA in situ) PMID:25281506; (Segmentation:14-19 somites, RNA in situ) PMID:25281506; 1 more
- ext1b: (Pharyngula:Prim-5, RNA in situ) PMID:15614771
- ezrb: (Pharyngula:Prim-5, RNA in situ); (Larval:Protruding-mouth, immunohistochemistry) PMID:27401686; 5 more
